superior frontal gyrus
Homo sapiens, Harmonizome dataset TISSUES Text-mining Tissue Protein Expression Evidence Scores

It makes up about one-third of the frontal lobe of the human brain. It is bounded laterally by the superior frontal sulcus. The superior frontal gyrus, like the inferior frontal gyrus and the middle frontal gyrus, is more of a region than a true gyrus. (BRENDA Tissue and Enzyme Source Ontology, BTO_0004836)

Set type: tissue
Association: protein-tissue associations from automated text-mining of biomedical literature
Measurement: association by text-mining

Genes (84):
TMEM40, LY6G6F, LY6G6D, HP1BP3, MFGE8, CAPN14, EIF4G3, SNAP91, UCHL5, SMUG1, PHIP, JAML, DISC1, NQO2, RAPGEF2, RGS4, SLC39A6, HDX, TBCE, HRC, TOMM40, NRG1, RGS7, SLC43A2, SLC30A4,
ADAMTS2, COPS2, APOE, FTCD, ATXN7, TOLLIP, GRN, DTNBP1, SSTR4, GRIK4, CD200R1, CLIP1, FKTN, SNRNP70, RFX1, PLAUR, SLC6A3, SLC30A1, FEN1, DLG1, AP1M2, CA12, NRGN, AP2M1, KLK4,
PTK7, DRD4, CD200, GRIA1, EFS, ENO2, TIE1, TARDBP, COMT, CNP, PLP1, ADAM10, PRNP, MAPK14, HNMT, ENO1, FUS, MAPT, BDNF, CRYAB, PVALB, MAG, COX5A, NEUROD1, SYP,
FOXP2, GFAP, ERBB4, CD9, IL13, SDF4, MMD, AGER, GRIN2A
